developmental and epileptic encephalopathy 104
Danio rerio, Alliance of Genome Resources disease annotations

A developmental and epileptic encephalopathy characterized by developmental delay in the first few months of life and drug-resistant focal and generalized tonic-clonic seizures that has material basis in heterozygous mutation in the ATP6V0A1 on chromosome 17q21.

Identifier: DOID:0070390
Synonyms: DEE104; early infantile epileptic encephalopathy 104
Parent terms: is a autosomal dominant disease; is a developmental and epileptic encephalopathy
Evidence codes: IEA electronic annotation

Associated genes (2):
- atp6v0a1b (ATPase H+ transporting V0 subunit a1b): implicated via orthology, IEA based on ATP6V0A1 (Hsa)
- atp6v0a1a (ATPase H+ transporting V0 subunit a1a): implicated via orthology, IEA based on ATP6V0A1 (Hsa)
